Organism: Xenopus tropicalis
Source: Alliance of Genome Resources disease annotations
Evidence codes: IEA electronic annotation

Associated genes (1):
- ccr2 (chemokine (C-C motif) receptor 2): marker via orthology, IEA based on CCR2 (Hsa), CCR3 (Hsa)

Disease: periapical granuloma
Chronic nonsuppurative inflammation of periapical tissue resulting from irritation following pulp disease or endodontic treatment.
Identifier: DOID:4617
Synonyms: apical granuloma; chronic nonsuppurative apical periodontitis; chronic nonsuppurative periapical periodontitis; Dental Granuloma; Dental Granulomas; Periapical Granulomas
Parent terms: is a periapical periodontitis
